Pathway: Synthesis of DNA
Species: Rattus norvegicus
Database: Reactome, Enrichment Map gene sets
Identifier: 10183685
Note: members projected from human orthologs

Genes (105):
- Adrm1 (ADRM1 26S proteasome ubiquitin receptor)
- Anapc1 (anaphase promoting complex subunit 1)
- Anapc10 (anaphase promoting complex subunit 10)
- Anapc15 (anaphase promoting complex subunit 15)
- Anapc16 (anaphase promoting complex subunit 16)
- Anapc2 (anaphase promoting complex subunit 2)
- Anapc4 (anaphase promoting complex subunit 4)
- Anapc5 (anaphase-promoting complex subunit 5)
- Anapc7 (anaphase promoting complex subunit 7)
- Ccna1 (cyclin A1)
- Ccna2 (cyclin A2)
- Ccne1 (cyclin E1)
- Ccne2 (cyclin E2)
- Cdc16 (cell division cycle 16)
- Cdc23 (cell division cycle 23)
- Cdc26 (cell division cycle 26)
- Cdc27 (cell division cycle 27)
- Cdc6 (cell division cycle 6)
- Cdk2 (cyclin dependent kinase 2)
- Cdt1 (chromatin licensing and DNA replication factor 1)
- Cul1 (cullin 1)
- Dna2 (DNA replication helicase/nuclease 2)
- Fen1 (flap structure-specific endonuclease 1)
- Fzr1 (fizzy and cell division cycle 20 related 1)
- Gins1 (GINS complex subunit 1)
- Gins2 (GINS complex subunit 2)
- Gins3 (GINS complex subunit 3)
- Gins4 (GINS complex subunit 4)
- Gmnn (geminin, DNA replication inhibitor)
- Lig1 (DNA ligase 1)
- Mcm2 (minichromosome maintenance complex component 2)
- Mcm3 (minichromosome maintenance complex component 3)
- Mcm4 (minichromosome maintenance complex component 4)
- Mcm5 (minichromosome maintenance complex component 5)
- Mcm7 (minichromosome maintenance complex component 7)
- Mcm8 (minichromosome maintenance 8 homologous recombination repair factor)
- Orc1 (origin recognition complex, subunit 1)
- Orc2 (origin recognition complex, subunit 2)
- Orc3 (origin recognition complex, subunit 3)
- Orc4 (origin recognition complex, subunit 4)
- Orc5 (origin recognition complex, subunit 5)
- Orc6 (origin recognition complex, subunit 6)
- Pcna (proliferating cell nuclear antigen)
- Pola1 (DNA polymerase alpha 1, catalytic subunit)
- Pola2 (DNA polymerase alpha 2, accessory subunit)
- Pold1 (DNA polymerase delta 1, catalytic subunit)
- Pold2 (DNA polymerase delta 2, accessory subunit)
- Pold3 (DNA polymerase delta 3, accessory subunit)
- Pold4 (DNA polymerase delta 4, accessory subunit)
- Pole (DNA polymerase epsilon, catalytic subunit)
- Pole2 (DNA polymerase epsilon 2, accessory subunit)
- Pole3 (DNA polymerase epsilon 3, accessory subunit)
- Pole4 (DNA polymerase epsilon 4, accessory subunit)
- Prim1 (DNA primase subunit 1)
- Prim2 (DNA primase subunit 2)
- Psma1 (proteasome 20S subunit alpha 1)
- Psma2 (proteasome 20S subunit alpha 2)
- Psma3 (proteasome 20S subunit alpha 3)
- Psma4 (proteasome 20S subunit alpha 4)
- Psma5 (proteasome 20S subunit alpha 5)
- Psma6 (proteasome 20S subunit alpha 6)
- Psma7 (proteasome 20S subunit alpha 7)
- Psmb1 (proteasome 20S subunit beta 1)
- Psmb2 (proteasome 20S subunit beta 2)
- Psmb3 (proteasome 20S subunit beta 3)
- Psmb4 (proteasome 20S subunit beta 4)
- Psmb5 (proteasome 20S subunit beta 5)
- Psmb6 (proteasome 20S subunit beta 6)
- Psmb6l1 (proteasome 20S subunit beta 6 like 1)
- Psmb7 (proteasome 20S subunit beta 7)
- Psmc1 (proteasome 26S subunit, ATPase 1)
- Psmc2 (proteasome 26S subunit, ATPase 2)
- Psmc3 (proteasome 26S subunit, ATPase 3)
- Psmc4 (proteasome 26S subunit, ATPase 4)
- Psmc5 (proteasome 26S subunit, ATPase 5)
- Psmc6 (proteasome 26S subunit, ATPase 6)
- Psmd1 (proteasome 26S subunit, non-ATPase 1)
- Psmd11 (proteasome 26S subunit, non-ATPase 11)
- Psmd12 (proteasome 26S subunit, non-ATPase 12)
- Psmd13 (proteasome 26S subunit, non-ATPase 13)
- Psmd14 (proteasome 26S subunit, non-ATPase 14)
- Psmd2 (proteasome 26S subunit ubiquitin receptor, non-ATPase 2)
- Psmd3 (proteasome 26S subunit, non-ATPase 3)
- Psmd6 (proteasome 26S subunit, non-ATPase 6)
- Psmd7 (proteasome 26S subunit, non-ATPase 7)
- Psmd8 (proteasome 26S subunit, non-ATPase 8)
- Rbx1 (ring-box 1)
- Rfc1 (replication factor C subunit 1)
- Rfc2 (replication factor C subunit 2)
- Rfc3 (replication factor C subunit 3)
- Rfc4 (replication factor C subunit 4)
- Rfc5 (replication factor C subunit 5)
- Rpa1 (replication protein A1)
- Rpa2 (replication protein A2)
- Rpa3 (replication protein A3)
- Rps27a (ribosomal protein S27a)
- Skp1 (S-phase kinase-associated protein 1)
- Skp2 (S-phase kinase associated protein 2)
- Ubb (ubiquitin B)
- Ubbl1 (ubiquitin B like 1)
- Ubc (ubiquitin C)
- Ube2c (ubiquitin-conjugating enzyme E2C)
- Ube2d1 (ubiquitin-conjugating enzyme E2D 1)
- Ube2e1 (ubiquitin-conjugating enzyme E2E 1)
- Ube2s (ubiquitin-conjugating enzyme E2S)
